# filamentous actin

Organism: Danio rerio
Source: Gene Ontology annotations
Aspect: cellular component
Evidence codes: IBA biological aspect of ancestor; IDA direct assay

A two-stranded helical polymer of the protein actin.

Genes annotated directly (2):
- gas2l3 (growth arrest specific 2 like 3): part of, IDA PMID:25131197
- pdlim7 (PDZ and LIM domain 7): part of, IDA PMID:19895804; IBA

Genes annotated directly: part of, IBA (6):
pdlim2, specc1, pdlim3b, si:ch211-195o20.7, specc1la, specc1lb

Identifier: GO:0031941
Synonyms: F-actin
Parent terms: is a protein-containing complex; part of actin filament
